GO term: thiamine metabolic process
Species: Dictyostelium discoideum
Database: Gene Ontology annotations
Description: The chemical reactions and pathways involving thiamine (vitamin B1), a water soluble vitamin present in fresh vegetables and meats, especially liver.
Identifier: GO:0006772
Synonyms: thiamin metabolic process; thiamin metabolism; thiamine metabolism; vitamin B1 metabolic process; vitamin B1 metabolism
Parent terms: is a primary alcohol metabolic process; is a thiamine-containing compound metabolic process
Child terms with annotated genes: thiamine biosynthetic process (1)
Aspect: biological process
Evidence codes: IBA biological aspect of ancestor; IEA electronic annotation

Genes annotated directly (2):
- DDB_G0275001 (hypothetical protein): involved in, IBA
- DDB_G0267546 (hypothetical protein): involved in, IEA
